regulation of relaxation of muscle
Macaca mulatta, Gene Ontology annotations

Any process that modulates the frequency, rate or extent of relaxation of muscle.

Identifier: GO:1901077
Parent terms: is a regulation of muscle system process
Regulates: regulates relaxation of muscle
Child terms with annotated genes: negative regulation of relaxation of muscle (4); positive regulation of relaxation of muscle (1); regulation of relaxation of smooth muscle (1); regulation of relaxation of cardiac muscle (3)
Aspect: biological process
Evidence codes: IEA electronic annotation

Genes annotated directly (1):
- SRI (sorcin): involved in, IEA

Further genes annotated to more specific terms (7):
A0A5F8APL3, ACTN3, AKAP6, CAMK2G, GRK2, NEUROG1, TIFAB
